L-ascorbic acid transmembrane transport
Arabidopsis thaliana, Gene Ontology annotations

The process in which L-ascorbic acid is transported across a lipid bilayer, from one side of a membrane to the other. L-ascorbate, (2R)-2-[(1S)-1,2-dihydroxyethyl]-4-hydroxy-5-oxo-2,5-dihydrofuran-3-olate, is vitamin C and has co-factor and anti-oxidant activities in many species.

Identifier: GO:0015882
Synonyms: L-ascorbate transport; vitamin C transport
Parent terms: is a monosaccharide transmembrane transport; is a vitamin transmembrane transport; is a carboxylic acid transmembrane transport
Aspect: biological process
Evidence codes: IDA direct assay

Genes annotated directly (1):
- ANTR2 (Major facilitator superfamily protein): acts upstream of or within, IDA PMID:25557369
